nuclear-transcribed mRNA catabolic process, 3'-5' exonucleolytic nonsense-mediated decay (GO:0070478)
Mus musculus, miEAA, GO Annotations indirect mature

microRNAs (1):
- mmu-miR-1892
